microRNA set: GO0071243 cellular response to arsenic containing substance
Species: Homo sapiens
Database: miEAA, miRWalk GO mature

microRNAs (44):
hsa-miR-421 hsa-miR-128-3p hsa-miR-629-3p hsa-miR-1303 hsa-miR-99a-5p hsa-miR-92a-3p hsa-miR-199a-3p hsa-miR-335-5p hsa-miR-449b-5p hsa-miR-449a hsa-miR-124-3p hsa-miR-133b hsa-miR-34a-5p hsa-miR-125b-5p hsa-miR-130b-5p hsa-miR-1-3p hsa-miR-215-5p hsa-miR-324-3p hsa-miR-34b-5p hsa-miR-423-5p hsa-miR-192-5p hsa-miR-34b-3p hsa-miR-23b-3p hsa-miR-34c-5p hsa-miR-21-5p
hsa-miR-130a-3p hsa-miR-1180-3p hsa-miR-340-5p hsa-miR-101-3p hsa-miR-562 hsa-miR-505-5p hsa-miR-320a-3p hsa-miR-27a-3p hsa-miR-197-3p hsa-miR-26b-5p hsa-miR-92b-3p hsa-miR-25-3p hsa-miR-181a-5p hsa-miR-206 hsa-miR-31-5p hsa-miR-16-5p hsa-miR-98-5p hsa-miR-29b-2-5p hsa-miR-30a-5p
